Transcription factor: ZSCAN26 (zinc finger and SCAN domain containing 26)
Species: Homo sapiens
Database: ChEA3 tissue library, breast
Content: genes co-expressed with the factor in samples of this tissue

Co-expressed genes (300):
RP11-671E7.1, AC005008.3, HTR3D, RP11-451O18.1, BX682235.1, PRAMEF29P, LELP1, XXYAC-YR12DB5.1, RP11-46I8.1, MUPP, HMGN2P19, IL6RP1, COL11A2P1, CTC-412M14.6, CTD-2017D15.1, RP13-228J13.10, OR5G1P, RP11-8L8.1, PRPF19P1, BCRP9, TAAR4P, OSTCP2, MED15P3, OR9G3P, SERPINA7P1,
RNPS1P1, RP11-555H23.1, PAXBP1P1, SEC14L2, ALOX12P1, RP11-972P1.8, PRADC1P1, TREML5P, IGLC4, RP11-101B14.1, WHRN, BFSP2, NXF5, RP11-379P1.4, ADGRF5P2, FRMD8P1, TULP3P1, MTAPP1, RP11-221H10.2, NDUFB4P4, IGHV1OR21-1, IGLV3-31, MTCO3P46, RP11-406A20.5, KB-288A10.19,
RP1-229K20.8, KRTAP4-7, RP11-641A6.5, POLR2KP2, CXCR3, METTL17, RNF113A, DUTP4, ATP5PDP4, ZNF749, RP11-561B11.1, OR5M1, MTND4LP21, ZNF335, TRBV2, RP11-109E12.4, RPS26P21, CTD-2564P9.3, CIAO2AP1, GRXCR1, RP13-685P2.8, IFNA13, RP11-330M2.3, AC244489.1, WNT10A,
GPR33, DDTP1, RP1-229K20.9, ZNF416, TMEM81, KRT18P13, NSFL1C, CYCSP32, RP11-134K13.2, OR4S1, NPIPA8, CBY2, ARB2BP, CFL1P6, SUMO2P7, NEUROD6, TNPO1P1, RP11-382N13.6, TRAV8-6, RP11-456A14.1, IFITM4P, GAPDHP41, BPY2, BPY2B, BPY2C,
C14orf119, ZNF418, IQCF6, AC073464.6, MTND5P41, THUMPD3P1, GZMOP, CYTH2, USP17L1, ABRA, OR51A10P, REEP1, ST13P18, RP11-748H22.2, RPL12P44, RBBP8P1, LAIR2, RP11-23F23.3, PGBD1, KCTD2, BACH2, OR2I1, RP11-627D16.2, FNBP1P1, NOX3,
EEF1A1P19, OR7E149P, RPS20P22, ZNF971P, RP11-420K14.3, RP11-727F15.14, GHRL, CHRNB3, CNIH3, FAM186A, STAT5B, RP1-305G21.1, SNX11, AC108039.3, CEP120, TRBV3-1, CST12P, RP11-373E16.1, RTP5, CLDN18, UCMA, LRWD1, SUGP1, KIF21B, WASF4P,
ZNF92P1Y, ZBTB49, DUXAP11, RP11-19G24.2, SELPLG, HORMAD2, PPP4R1L, PRAMEF9, PPY2P, RP11-338C15.2, THEMIS3P, CYTH1, POLR1H, ZNF561, AC006538.4, RPEP3, IFNL1, RPL23AP60, MARF1, BOD1P1, PCDHB19P, RNF34, FAM209B, UBE2L4, ATP6V1F,
TNRC18P3, ZSCAN9, LENEP, RPL5P32, USP38, INPP5K, SEC31B, RP11-113D19.9, TRIM53CP, PIWIL2, FBXO25, OR12D2, WNK3, RPL15P21, SUPT7L, RPL7P60, TAF5, PHF3, FNBP1, USP32P3, ZNF182, CWC15, ADSL, PPIAP33, AP002381.2,
ZKSCAN8, GOLGA6L10, CTD-2063L20.1, RP11-393N4.2, HSD17B11, AC087499.5, ZNF512, ZNF141, RGPD4, PKMP1, ETV1, RP11-12J10.3, NFYA, MUC22, RP11-344H11.5, RBPJ, POLR3GL, TRIT1, ZNF502, KLHL4, EIF2B2, SNX19P3, RP11-16E23.4, ODF2, RP11-68D16.2,
PPWD1, DCAF12L1, CDK13, RP11-420K14.2, RP11-599B13.6, XAGE1B, MRPS31, DBH, RPL14P1, RP11-339A11.3, KCNN4, CYP4F32P, CTD-2331H12.8, SNW1, RCOR3, GIMAP5, TSHR, OR5G4P, MAPK14, PRAMEF13, RPL13P2, AC112198.1, ZNF134, BUD13, TTC1,
INTS12, TXLNA, RBM39, CTD-2369P2.12, RNF146, SPRYD7, MAP4K5, WDR35, ERMARD, RP11-344L21.1, COL13A1, RP11-690D19.4, TMEM92, XAGE1A, ANKZF1, OR52L2P, TMEM263, RP11-15E1.4, PIN4, FEZ2, BIRC2, NAA35, TCEAL1, ANAPC4, ZDHHC6,
DEK, RTRAF, NECTIN3, PWP1, RP11-297L17.6, MEA1, PPIL1, APBB1IP, RHOQP1, REXO1L8P, SLC4A1AP, ZEB1, CTD-2576F9.1, OARD1, WDR48, SPATA12, ZNF451, ME3, NELFE, SMURF2, NBPF25P, USP48, RPL31, RP11-325E5.4, SUMO1P2
